GO term: detection of molecule of bacterial origin
Species: Homo sapiens
Database: Gene Ontology annotations
Description: The series of events in which a stimulus from a molecule of bacterial origin is received and converted into a molecular signal.
Identifier: GO:0032490
Synonyms: detection of bacteria associated molecule; detection of bacterial associated molecule; detection of bacterium associated molecule
Parent terms: is a response to molecule of bacterial origin; is a detection of chemical stimulus; is a detection of external biotic stimulus
Child terms with annotated genes: detection of lipopolysaccharide (5); detection of peptidoglycan (2); detection of bacterial lipoprotein (4); detection of lipoteichoic acid (1)
Aspect: biological process
Evidence codes: IDA direct assay

Genes annotated directly (3):
- LBP (lipopolysaccharide binding protein): involved in, IDA PMID:11528597
- C4B (complement C4B (Chido/Rodgers blood group)): involved in, IDA in interaction with taxon 1280 PMID:22333221
- TLR9 (toll like receptor 9): involved in, IDA (occurs in intestinal epithelial cell; part of toll-like receptor signaling pathway) PMID:17128265

Further genes annotated to more specific terms (10):
LY96, NOD2, NR4A1, SCARB1, SSC5D, TLR1, TLR2, TLR4, TLR6, TREM2
